DNAJC9 (Homo sapiens): relations recorded in curated interaction databases

DNAJC9 interacts with ACE2 (BioGRID) [PMID 34709727]; ACLY (BioGRID) [PMID 35831314]; AIM2 (IntAct/BioGRID) [PMID 25665578]; ANP32B (BioGRID) [PMID 33957083]; ANP32E (BioGRID) [PMID 33957083]; AQR (BioGRID) [PMID 33957083]; ARHGEF1 (BioGRID) [PMID 32203420]; ARHGEF25 (BioGRID) [PMID 32203420]; ATG16L1 (BioGRID) [PMID 30196744]; AXL (IntAct/BioGRID) [PMID 35384245]; AZGP1 (BioGRID) [PMID 35271311]; BAG4 (IntAct/BioGRID) [PMID 25036637]; BAP1 (BioGRID) [PMID 35446349]; BAZ1B (BioGRID) [PMID 33957083]; BCAP31 (BioGRID) [PMID 35831314]; BIRC3 (BioGRID) [PMID 30948266]; BMI1 (IntAct) [PMID 34316702]; BMS1 (BioGRID) [PMID 33957083]; BOP1 (BioGRID) [PMID 33957083]; BRD2 (BioGRID) [PMID 30554943]; BRD3 (BioGRID) [PMID 30554943]; BRD4 (BioGRID) [PMID 30554943, 32416067]; BRD7 (BioGRID) [PMID 30940648]; BRDT (BioGRID) [PMID 30554943]; BRIX1 (BioGRID) [PMID 33957083].
DNAJC9 interacts with BTF3 (BioGRID) [PMID 35831314]; CAND1 (IntAct/BioGRID) [PMID 21145461]; CBX5 (BioGRID) [PMID 24981860]; CCDC12 (BioGRID) [PMID 35831314]; CD9 (BioGRID) [PMID 35831314]; CDK4 (IntAct/BioGRID) [PMID 27173435]; CEBPZ (BioGRID) [PMID 33957083]; CENPA (BioGRID) [PMID 34079125]; CENPV (BioGRID) [PMID 33957083]; CHAF1A (BioGRID) [PMID 24981860]; CHAF1B (IntAct/BioGRID) [PMID 24981860]; CIT (BioGRID) [PMID 31586073]; CLIC4 (BioGRID) [PMID 26344197]; CLUAP1 (BioGRID) [PMID 29615496]; COIL (BioGRID) [PMID 34079125]; COPS5 (IntAct/BioGRID) [PMID 21145461, 31950832]; CTCF (IntAct/BioGRID) [PMID 34591612]; CTR9 (BioGRID) [PMID 33957083]; CUL1 (IntAct/BioGRID) [PMID 21145461]; CUL3 (IntAct/BioGRID) [PMID 21145461]; DCAF8 (BioGRID) [PMID 33957083]; DCUN1D1 (IntAct/BioGRID) [PMID 21145461]; DDR2 (IntAct/BioGRID) [PMID 35384245]; DDRGK1 (BioGRID) [PMID 32807901]; DDX10 (BioGRID) [PMID 33957083].
DNAJC9 interacts with DDX18 (BioGRID) [PMID 33957083]; DDX21 (BioGRID) [PMID 33957083]; DDX24 (BioGRID) [PMID 33957083]; DDX27 (BioGRID) [PMID 33957083]; DEK (BioGRID) [PMID 33957083]; DHX15 (BioGRID) [PMID 26344197]; DNAJB4 (BioGRID) [PMID 35271311]; DNPEP (IntAct/BioGRID) [PMID 27173435]; DNTTIP2 (BioGRID) [PMID 33957083]; DOT1L (BioGRID) [PMID 35850772]; E2F4 (BioGRID) [PMID 35253629]; EBNA1BP2 (BioGRID) [PMID 33957083]; EFTUD2 (BioGRID) [PMID 28515276]; EHMT1 (BioGRID) [PMID 33957083]; EIF6 (BioGRID) [PMID 33957083]; EMG1 (BioGRID) [PMID 33957083]; ENG (IntAct/BioGRID) [PMID 31540324]; EP300 (BioGRID) [PMID 30110629]; ESF1 (BioGRID) [PMID 33957083]; ESR1 (IntAct/BioGRID) [PMID 27483141, 31527615, 33731348]; ESR2 (BioGRID) [PMID 29509190]; EXOSC10 (BioGRID) [PMID 33957083]; EZH2 (BioGRID) [PMID 36517590]; FBXW7 (BioGRID) [PMID 33658012]; FBXW8 (BioGRID) [PMID 31343991].
DNAJC9 interacts with FGD4 (IntAct/BioGRID) [PMID 32203420]; FGFR3 (IntAct/BioGRID) [PMID 35384245]; FLT1 (IntAct/BioGRID) [PMID 35384245]; FLT3 (IntAct/BioGRID) [PMID 35384245]; FLT4 (IntAct/BioGRID) [PMID 35384245]; FNBP4 (BioGRID) [PMID 33957083]; FOXA1 (BioGRID) [PMID 27926873, 30572598]; FOXL2 (IntAct/BioGRID) [PMID 25609649]; FOXM1 (IntAct/BioGRID) [PMID 25609649]; FOXO1 (IntAct/BioGRID) [PMID 25609649]; FOXS1 (IntAct/BioGRID) [PMID 25609649]; FTSJ3 (BioGRID) [PMID 33957083]; GFUS (BioGRID) [PMID 22939629]; GLYR1 (BioGRID) [PMID 33957083]; GNL2 (BioGRID) [PMID 33957083]; GRSF1 (BioGRID) [PMID 32877691]; GTF2E2 (BioGRID) [PMID 33957083]; GTF3C3 (BioGRID) [PMID 33957083]; GTPBP4 (BioGRID) [PMID 33957083]; H2AC4 (BioGRID) [PMID 27248496]; H2AC8 (BioGRID) [PMID 27248496]; H2BC10 (BioGRID) [PMID 34079125]; H2BC4 (BioGRID) [PMID 34079125]; H2BC6 (BioGRID) [PMID 34079125]; H2BC7 (BioGRID) [PMID 34079125].
DNAJC9 interacts with H2BC8 (BioGRID) [PMID 34079125]; H3-3A (BioGRID) [PMID 33961781, 36089195]; H3-3B (BioGRID) [PMID 33961781, 36089195]; H3-5 (IntAct/BioGRID) [PMID 32296183]; H3C1 (IntAct/BioGRID) [PMID 19410544, 25281560, 26527279, 29568061, 32296183, 33957083 and 1 more]; H3C10 (IntAct/BioGRID) [PMID 19410544, 25281560, 26527279, 29568061, 32296183, 33957083 and 1 more]; H3C11 (IntAct/BioGRID) [PMID 19410544, 25281560, 26527279, 29568061, 32296183, 33957083 and 1 more]; H3C12 (IntAct/BioGRID) [PMID 19410544, 25281560, 26527279, 29568061, 32296183, 33957083 and 1 more]; H3C2 (IntAct/BioGRID) [PMID 19410544, 25281560, 26527279, 29568061, 32296183, 33957083 and 1 more]; H3C3 (IntAct/BioGRID) [PMID 19410544, 25281560, 26527279, 29568061, 32296183, 33957083 and 1 more]; H3C4 (IntAct/BioGRID) [PMID 19410544, 25281560, 26527279, 29568061, 32296183, 33957083 and 1 more]; H3C6 (IntAct/BioGRID) [PMID 19410544, 25281560, 26527279, 29568061, 32296183, 33957083 and 1 more]; H3C7 (IntAct/BioGRID) [PMID 19410544, 25281560, 26527279, 29568061, 32296183, 33957083 and 1 more]; H3C8 (IntAct/BioGRID) [PMID 19410544, 25281560, 26527279, 29568061, 32296183, 33957083 and 1 more]; H4C1 (BioGRID) [PMID 19862764, 27248496, 30804502, 33957083, 35271311]; H4C11 (BioGRID) [PMID 19862764, 27248496, 30804502, 33957083, 35271311]; H4C12 (BioGRID) [PMID 19862764, 27248496, 30804502, 33957083, 35271311]; H4C13 (BioGRID) [PMID 19862764, 27248496, 30804502, 33957083, 35271311]; H4C14 (BioGRID) [PMID 19862764, 27248496, 30804502, 33957083, 35271311]; H4C15 (BioGRID) [PMID 19862764, 27248496, 30804502, 33957083, 35271311]; H4C16 (BioGRID) [PMID 19862764, 27248496, 30804502, 33957083, 35271311]; H4C2 (BioGRID) [PMID 19862764, 27248496, 30804502, 33957083, 35271311]; H4C3 (BioGRID) [PMID 19862764, 27248496, 30804502, 33957083, 35271311]; H4C4 (BioGRID) [PMID 19862764, 27248496, 30804502, 33957083, 35271311]; H4C5 (BioGRID) [PMID 19862764, 27248496, 30804502, 33957083, 35271311].
DNAJC9 interacts with H4C6 (BioGRID) [PMID 19862764, 27248496, 30804502, 33957083, 35271311]; H4C8 (BioGRID) [PMID 19862764, 27248496, 30804502, 33957083, 35271311]; H4C9 (BioGRID) [PMID 19862764, 27248496, 30804502, 33957083, 35271311]; HABP4 (BioGRID) [PMID 28695742]; HEATR1 (BioGRID) [PMID 33957083]; HELLS (BioGRID) [PMID 33957083]; HNRNPUL1 (BioGRID) [PMID 33957083]; HNRNPUL2 (BioGRID) [PMID 35831314]; HP1BP3 (BioGRID) [PMID 33957083]; HSDL2 (IntAct/BioGRID) [PMID 27173435]; HSPA1A (BioGRID) [PMID 32687490]; HSPA1B (BioGRID) [PMID 32687490]; HSPA2 (BioGRID) [PMID 33957083]; HSPA4 (BioGRID) [PMID 35271311]; HSPA4L (BioGRID) [PMID 26344197]; HSPA5 (BioGRID) [PMID 26344197]; HSPA7 (BioGRID) [PMID 32687490]; HSPA8 (BioGRID) [PMID 25036637, 35271311]; HSPA9 (BioGRID) [PMID 26344197]; HSPH1 (BioGRID) [PMID 35271311]; HYOU1 (BioGRID) [PMID 26344197]; IFI16 (IntAct/BioGRID) [PMID 25665578]; ILF2 (BioGRID) [PMID 33957083]; IPO4 (BioGRID) [PMID 33957083, 35271311]; JAZF1 (IntAct) [PMID 35016035].
DNAJC9 interacts with JUN (IntAct) [PMID 25609649]; KIF14 (BioGRID) [PMID 31586073]; KIF3A (IntAct/BioGRID) [PMID 27173435]; LARP7 (BioGRID) [PMID 26725010, 29845934]; LATS1 (BioGRID) [PMID 35941108]; LIN28A (IntAct) [PMID 34816099]; LMTK2 (IntAct/BioGRID) [PMID 35384245]; LNX1 (BioGRID) [PMID 29121065]; LRRK2 (IntAct) [PMID 31046837]; LSM4 (BioGRID) [PMID 33957083]; MAGOH (BioGRID) [PMID 33957083]; MAP4K4 (BioGRID) [PMID 32640226]; MCM2 (BioGRID) [PMID 35271311]; MCM3 (BioGRID) [PMID 35271311]; MCM4 (BioGRID) [PMID 35271311]; MCM7 (BioGRID) [PMID 35271311]; MECOM (BioGRID) [PMID 30462309]; MEN1 (BioGRID) [PMID 35850772]; MEPCE (BioGRID) [PMID 29845934]; MERTK (IntAct/BioGRID) [PMID 35384245]; MINK1 (BioGRID) [PMID 32640226]; MOGS (BioGRID) [PMID 33957083]; MORN4 (IntAct/BioGRID) [PMID 32296183]; MOSPD2 (IntAct) [PMID 29858488]; MOV10 (BioGRID) [PMID 22658674].
DNAJC9 interacts with MRPL13 (BioGRID) [PMID 33957083]; MRPL44 (BioGRID) [PMID 33957083]; MRTO4 (BioGRID) [PMID 33957083]; MSH2 (BioGRID) [PMID 26344197]; MTDH (IntAct/BioGRID) [PMID 34591612]; MYBBP1A (BioGRID) [PMID 33957083]; MYC (BioGRID) [PMID 35013218, 36424410]; MYCN (BioGRID) [PMID 35013218]; NAT10 (BioGRID) [PMID 33957083]; NCBP3 (BioGRID) [PMID 33957083]; NIFK (BioGRID) [PMID 33957083]; NIP7 (BioGRID) [PMID 33957083]; NLE1 (BioGRID) [PMID 33957083]; NMRAL1 (BioGRID) [PMID 31796584]; NOC2L (BioGRID) [PMID 33957083]; NOC3L (BioGRID) [PMID 33957083]; NOC4L (BioGRID) [PMID 33957083]; NOL11 (BioGRID) [PMID 33957083]; NOL9 (BioGRID) [PMID 33957083]; NOLC1 (BioGRID) [PMID 33957083]; NOP14 (BioGRID) [PMID 33957083]; NOP2 (BioGRID) [PMID 33957083]; NOP56 (BioGRID) [PMID 33957083]; NOP58 (BioGRID) [PMID 33957083]; NTRK1 (BioGRID) [PMID 25921289].
DNAJC9 interacts with NUDCD1 (IntAct) [PMID 29021621]; NUP214 (BioGRID) [PMID 35271311]; NVL (BioGRID) [PMID 33957083]; OBSL1 (BioGRID) [PMID 31343991]; PARP1 (BioGRID) [PMID 33957083, 34079125]; PCNA (BioGRID) [PMID 35831314]; PDCD11 (BioGRID) [PMID 33957083]; PES1 (BioGRID) [PMID 33957083]; PFKP (BioGRID) [PMID 26344197]; PHB1 (BioGRID) [PMID 27025967]; PPIE (BioGRID) [PMID 33957083]; PPM1G (BioGRID) [PMID 33957083]; PRP4K (BioGRID) [PMID 33957083]; PRPF6 (BioGRID) [PMID 33957083]; PSIP1 (BioGRID) [PMID 33957083]; PTBP3 (IntAct) [PMID 22575643]; PTCD3 (BioGRID) [PMID 33957083]; PTPN11 (BioGRID) [PMID 35831314]; PWP2 (BioGRID) [PMID 33957083]; PYHIN1 (IntAct/BioGRID) [PMID 25665578]; RAD18 (BioGRID) [PMID 31076518]; RAD21 (BioGRID) [PMID 33957083]; RAD23A (BioGRID) [PMID 33957083]; RAF1 (BioGRID) [PMID 36244648]; RBM28 (BioGRID) [PMID 33957083].
DNAJC9 interacts with RBM39 (BioGRID) [PMID 28302793]; RC3H1 (BioGRID) [PMID 30209976]; RC3H2 (BioGRID) [PMID 30209976]; RCL1 (BioGRID) [PMID 33957083]; RECQL4 (BioGRID) [PMID 29229926]; RIOK1 (BioGRID) [PMID 21081503]; RNF8 (BioGRID) [PMID 35831895]; ROS1 (IntAct/BioGRID) [PMID 35384245]; RPA1 (BioGRID) [PMID 24332808]; RPA2 (BioGRID) [PMID 24332808]; RPA3 (BioGRID) [PMID 24332808]; RPF2 (BioGRID) [PMID 33957083]; RPL10A (BioGRID) [PMID 33957083]; RPL23A (BioGRID) [PMID 35831314]; RPL36 (BioGRID) [PMID 33957083]; RPL7L1 (BioGRID) [PMID 33957083]; RPN2 (BioGRID) [PMID 36168628]; RPP30 (BioGRID) [PMID 33957083]; RRP12 (BioGRID) [PMID 33957083]; RRP15 (BioGRID) [PMID 33957083]; RRP1B (IntAct/BioGRID) [PMID 19710015, 33957083]; RRP8 (BioGRID) [PMID 33957083]; RRS1 (BioGRID) [PMID 33957083]; RSL1D1 (BioGRID) [PMID 33957083]; SART3 (BioGRID) [PMID 26344197].
DNAJC9 interacts with SCAI (BioGRID) [PMID 24981860]; SERBP1 (BioGRID) [PMID 28695742]; SIRT1 (BioGRID) [PMID 33957083]; SIRT6 (BioGRID) [PMID 34244565]; SLX4 (IntAct) [PMID 19596235]; SMARCAD1 (BioGRID) [PMID 33957083]; SNRNP70 (BioGRID) [PMID 29802200]; SOX2 (BioGRID) [PMID 34732716]; SREK1 (BioGRID) [PMID 33957083]; SRPK1 (IntAct/BioGRID) [PMID 32707033, 33957083]; SRRM1 (BioGRID) [PMID 33957083]; SSRP1 (BioGRID) [PMID 33957083]; STK38L (IntAct) [PMID 30108113]; SUPT16H (BioGRID) [PMID 33957083]; SUZ12 (BioGRID) [PMID 24457600]; TADA3 (BioGRID) [PMID 33957083, 35271311]; TBC1D15 (BioGRID) [PMID 33957083]; TBC1D32 (BioGRID) [PMID 32060556]; TBL3 (BioGRID) [PMID 33957083]; TEK (IntAct/BioGRID) [PMID 35384245]; TNIP1 (BioGRID) [PMID 36898370]; TPT1 (BioGRID) [PMID 28846114]; TRIM11 (BioGRID) [PMID 34767673]; TRIM26 (BioGRID) [PMID 33869196]; TRIM28 (BioGRID) [PMID 29955894].
DNAJC9 interacts with TRIM67 (BioGRID) [PMID 36215168]; TSR1 (BioGRID) [PMID 33957083]; UBE2O (BioGRID) [PMID 36273042]; UBTF (BioGRID) [PMID 33957083]; USP14 (BioGRID) [PMID 30425250]; UTP14A (BioGRID) [PMID 33957083]; UTP15 (BioGRID) [PMID 33957083]; UTP18 (BioGRID) [PMID 33957083]; UTP4 (BioGRID) [PMID 33957083]; VDAC1 (IntAct/BioGRID) [PMID 29128334]; WDR12 (BioGRID) [PMID 33957083]; WDR3 (BioGRID) [PMID 33957083]; WDR36 (BioGRID) [PMID 33957083]; WDR5 (BioGRID) [PMID 33022573]; WDR74 (BioGRID) [PMID 33957083]; WDR75 (BioGRID) [PMID 33957083]; XRCC4 (IntAct/BioGRID) [PMID 27173435]; XRCC5 (BioGRID) [PMID 33957083]; XRCC6 (BioGRID) [PMID 33957083]; YBX1 (IntAct) [PMID 25497084]; ZBTB2 (BioGRID) [PMID 33301849]; ZC3H13 (BioGRID) [PMID 33957083]; ZNF292 (BioGRID) [PMID 24981860]; ZNF512 (BioGRID) [PMID 33957083]; ZNF746 (BioGRID) [PMID 25315684].
DNAJC9 interacts with ZRANB1 (BioGRID) [PMID 35944360]; ZSWIM9 (BioGRID) [PMID 24981860].